Pseudomonas knackmussii B13: curated Gene Ontology annotations
Source: UniProt-GOA
Evidence codes: EXP inferred from experiment; IDA direct assay; IPI physical interaction

DNA-binding transcription activator activity (molecular function, GO:0001216)
- clcr3 (HTH lysR-type domain-containing protein): enables, IPI with RefSeq:NC_010170.1 PMID:9171413

carboxymethylenebutenolidase activity (molecular function, GO:0008806)
- clcD (Carboxymethylenebutenolidase): enables, EXP PMID:2380986

maleylacetate reductase activity (molecular function, GO:0018506)
- clcE (Maleylacetate reductase): enables, IDA PMID:8407778

transcription cis-regulatory region binding (molecular function, GO:0000976)
- clcr3: enables, IPI with RefSeq:NC_010170.1 PMID:9171413

protein-DNA complex (cellular component, GO:0032993)
- clcr3: part of, IPI with RefSeq:NC_010170.1 PMID:9171413
